# MDAMB231 (part 1 of 2)

Organism: Homo sapiens
Source: Harmonizome dataset Heiser et al., PNAS, 2011 Cell Line Gene Expression Profiles
Set type: cell line
Association: gene-cell line associations by differential expression of gene across cell lines
Measurement: gene expression by microarray

High expression (3302):
RFPL4A, TRBC1, CHIC2, XIRP2, OR2M2, SPANXA1, TRBV3-1, COX7B2, HOXD3, PDE2A, SPANXD, SPANXC, CAVIN2, ESAM, ME3, FEZF1, F13A1, LAT2, ANKRD1, C4BPB, CLEC2B, SLC38A4, MPP4, STK31, CHRNB1,
SLCO1B1, GMFG, PRTG, RCSD1, TGIF2LY, CCRL2, RFESD, MERTK, CD96, SLCO1B3, IL1RAPL1, NKX2-1, TRIM61, PIK3CG, PLCB2, COL13A1, GPSM3, CCDC66, DNMBP, SLAMF7, ZCCHC4, HTR1F, XKRYP7, SRP19, MCOLN2,
OR2A2, TIPIN, SCN5A, KIFC3, FOXA2, TAF5, CD40, MAP3K15, KRTAP4-9, OR2M4, CETN3, TMEM156, LILRB4, ACSL5, FNBP4, MITF, GTF2B, GH2, AASS, IFNA6, CSF2, KLRC2, NUDC, CRY1, STAMBPL1,
TAF1A, AKAP12, ANAPC4, LSM6, CSNK1G2, PCGF6, FAM9B, TYW3, OR5B2, RNF8, ACTR8, IGFBP1, DYNC1LI1, CEP152, PRPF38B, PTCD3, FST, DNAH2, QTGAL, SLC35F3, CENATAC, GTPBP10, KATNB1, SPIN2B, FANCE,
RXYLT1, DDX11, OR2M7, PPP2R3C, RAB8B, MRPL52, DNAH6, KCTD14, NKIRAS1, RPH3AL, PDHB, STXBP6, TM4SF18, WDR35, CCNYL2, MRPL35, ATP6V0A2, KLHL5, CLCN4, GLMN, EFCAB5, NUP160, SP140, CIAPIN1, IDS,
FANCA, G0S2, ABL2, CCDC62, SATB2, SLC25A21, SUSD5, LCE4A, MBD3L2, E2F7, TMEM71, PHTF1, RFTN1, RBMS2, RBM5, BRMS1L, PURA, HS2ST1, AATF, GADD45B, GNRH2, NOM1, PLEKHG4, TMEM92, PCLAF,
DDAH1, OR4C13, TPH1, RCCD1, EVI5, STX1A, POLE2, SLC25A28, DBNDD2, PRMT5, DOK4, HNRNPA0, LRP2BP, BLID, ABHD6, BSX, RABGGTB, TIMCC, IGLV2-23, PAQR3, METAP2, CCN1, CLASP2, SPANXN3, OR4C45,
LRRC20, NME7, NUP188, DRD5P1, F2RL1, ANKRD18A, MTF2, MTRF1L, DIS3L, SH3GLB1, S100A5, RFC2, DEFB103A, EXOSC1, CHAC2, FEZ2, HAMP, MLKL, PGAM1, TMEM161B, OR6P1, WDHD1, ALKBH8, CCL2, MMS19,
OR2J1, RPIA, PRAMEF19, CDKL1, R3HCC1, ADSL, PRB1, RPA2, HSD17B11, HRH1, OR4C46, UTP20, PHF5A, ZNF589, CCDC33, COL28A1, CDK10, C9, SNRPE, GJA8, NIP7, KRTAP5-3, KLHL15, ANP32CP, CDC26,
GTF2A2, LRRC8C, VPS33B, PGAM4, MOCS1, FEN1, GRPEL1, PLG, DNAJC9, DRG1, MRPL1, GPR63, COQ10A, PKN2, SSX2IP, TMCO6, SLC25A24, LYAR, DIPK1A, CISD1, ATAD3B, SAR1A, CDH4, WDR3, SPANXN5,
KRTAP4-4, ATAD5, WFDC3, GPM6A, CCL26, EXOSC7, GOLGA8G, ZSWIM6, CCDC122, HRNR, TFAM, XAGE1B, PFN3, AFG2B, NKTR, TAF1B, HPCAL4, MAP2K1, MYOM3, FGFR1OP2, EIF4H, CYGB, ARHGEF1, SFTPD, MAP7D3,
RPAP2, TCHP, MND1, IGKV1-5, MYH1, CORO2B, PDAP1, PDSS1, SHLD2, NLE1, ODAD2, CHAF1A, KRTAP4-12, PLAUR, DMP1, SMN1, BDNF, OR2M1P, TMSB4Y, CASP3, PIF1, ACO1, DDX18, LTK, PGF,
TEX264, ASMT, GAD1, ZFYVE27, NKAPL, TBC1D2B, ATAD3C, PRM2, DUS3L, POLR3G, USP39, LONRF3, OR5B3, KRTAP9-9, CTBS, GIMAP6, DDN, MAGEC1, ZNF276, DCTD, SNAPC1, NOLC1, IFRD2, TMED5, DHX30,
SNRPG, OSGEP, HARS1, RAP1A, DOK1, KHDC4, SBDS, ZWINT, KRTAP5-1, PABPN1, ERBIN, HYI, YRDC, SMR3A, KRTAP4-2, ARL6IP6, AXL, ATAD3A, AP3D1, NDUFB8, CBFB, ZDHHC16, CD163L1, PRKACB, LAPTM5,
ENOPH1, FCRL4, GTF3C6, PRAMEF17, NAV3, MCM7, TNFSF18, OR1I1, NSUN5, NAP1L1, ZNF644, PTPN11, TRIM43, ROBO4, NUDT15, RPP30, CCDC12, BAP1, WDR12, ZNF620, DCAF1, CHIC1, THADA, SPG21, ERCC6L,
CC2D1B, XRCC5, TAF15, RPP14, SCLY, RELT, SNRPF, IGLC1, FANCM, DNTTIP2, CENPQ, IMP3, FGF5, APOA4, RUSC2, KIR3DX1, NAGS, SAFB, EXOSC2, CHUK, DEF6, MATR3, ASB14, EXOC5, GOT2,
IGLV7-46, SLC25A46, DDX50, HGS, SRPK1, PCGF5, SUSD1, UCN3, GNL3, AARSD1, RPS4Y2, RIC8B, PRAMEF15, DHODH, SNRPA1, PLRG1, DUSP12, COPS6, EXOSC9, KISS1, PALS1, CDKN2D, BICD1, PDE11A, RFPL2,
AOC2, USP19, SLC7A6OS, LARS2, MTIF2, RFWD3, FBXO8, GMFB, TOMM40, ULBP3, KLHL33, CISD2, ABCD4, ZNF789, PFDN2, RANBP3, CNPY1, KYAT3, DEFB112, OR6K6, ADGRF5, ABCE1, VENTXP7, PPWD1, TRAM2,
HOXD4, HSCB, TIMP4, STK33, PHYHD1, FLNC, CATSPERT, PRDM8, MARCHF4, SLC5A4, NEXN, MAGEB2, CGB3, FNDC7, RRP9, HBG2, MRPS18C, IGLV1-51, UROD, HTR7, SEH1L, SULT1C2, FXYD2, RAPGEF2, PSMC3IP,
CEP164, ZNF23, KPNB1, RGMB, RNF166, UTP6, SF3A3, PRAMEF1, PIH1D1, SDAD1, APOA2, PBRM1, DOK3, TPK1, DND1, IGLV8-61, ZFYVE28, BCL10, POLR1A, ARIH2, KCTD20, DPY19L1, HMGB2, TMEM69, CD209,
DR1, GNAT2, AOC3, TLCD5, STARD3NL, FBXO43, BTN2A2, HMGA2, NUP88, OR4X1, SLFN12, CCDC59, OR2V2, GPATCH4, CRLF3, TNFRSF13B, MITD1, NINJ2, UHRF1, RCC1L, FUS, FIGN, OR6F1, EVI2A, DNAJA1,
DDX20, KRTAP4-7, GPR83, RBPJ, KLRC3, TNFRSF10D, FAM107A, CEP135, TRAIP, ANAPC10, SYNE1, OR51A7, LENEP, OR2T3, SNX7, OR4A47, PEA15, PHF19, DEFB117, IGKC, DLC1, KCNQ5, SAAL1, TUSC2, GNB5,
SS18L2, EIF4A2, FLG, SHCBP1, RNF34, SLC7A6, CD160, CCDC138, MAPK8, OAZ1, CENPK, EHBP1L1, PAGE3, BTNL3, CHD1, GNAI2, ERC2, KLHL20, PON1, MRPL17, SAMD8, BCL2A1, TYW1, OAZ2, RCHY1,
RNF126, SACK1G, LTB4R2, SOCS4, NAP1L6P, PRMT7, PSMC6, BAZ1B, FOXD4L3, LIMS2, ARHGAP20, CLSPN, ZNF326, OR51B5, SHANK1, RPS4Y1, ICAM2, KIF27, RPL32, CCT7, DDX47, PLCL2, EIF4A1, MNAT1, SPINK9,
WDR82P1, TGIF2LX, MARCO, ZDHHC17, HHEX, PYCR2, KRTAP20-1, COL4A3, ETV1, OR2M3, E2F4, RPSA, DHRS7B, DPH5, XCL2, BCL7B, GRWD1, LHB, UHMK1, SH3GL1, DDHD1, FAM24A, BST1, IGLV2-33, PHF10,
YJU2, IGLV5-45, SLC25A38, PNPLA1, IGFBPL1, KIR2DL4, ARF4, PHACTR1, SLC4A7, OR2L8, H2AC8, BTNL8, EXTL2, ESCO2, DPPA4, FGF13, DNAJB6, CACNA2D4, PTER, SEC31B, LILRB5, OR5C1, SMURF2, RPL5, TEC,
TRDN, OR51E1, SIGLEC14, OR4C15, BTN2A1, GTF2H3, KIAA1143, PTPRQ, ASB1, SPRED3, KNTC1, OTUD4, SLTM, ZCCHC9, GUCA2B, PSMA5, EWSR1, MCTP1, LEF1, METAP1, LRRC39, TCEAL5, RSRC2, NUFIP1, MUM1,
ARC, OR10G6, FOXD4, WDR77, APOC1, ING5, MRTO4, ARL13B, WDR1, MCFD2, SH2B3, HSP90B2P, GOLGA8B, MIPOL1, PLAC8, SEC23A, ANP32A, GSTO1, IKBKG, COL25A1, PRPS1, PFDN1, ATP5MK, DPP8, RUFY1,
MIX23, NT5DC4, LIMK1, MPHOSPH9, CD1E, HELLS, CDC7, RANGAP1, CGB7, CDKN2AIP, NT5E, IGLV3-27, HFM1, MAP4K5, JOSD1, DBT, TNFRSF10A, SOHLH1, FCGR2B, LAP3, ANAPC1, GALE, LTBP4, SLC9A4, RAB27A,
MT1A, SIGLEC11, POM121, HOXB9, CEACAM16, GPRASP2, CHCHD4, CD1C, PPIL1, WDR36, PPP3R1, POLRMT, FCHSD1, TSSK1B, CHRM3, U2AF1, HECW1, CATSPER1, DEFB110, ATXN7L2, CCNH, WDR43, PES1, KCTD17, HBEGF,
BMS1, PHF7, KIR2DL1, PPIH, NUCLEOLIN, FSD2, THOC3, SLC39A10, SRGN, COMMD8, KLHL29, WBP4, FAIM, UTP4, TCP1, DZIP1L, CA13, NHEJ1, RPL37A, LAYN, RPL26L1, PDCD7, RPTN, SLC22A3, DENR,
ZWILCH, CDC37, PPP1CC, TRIAP1, DEFB115, SPATA1, NLRP3, SYDE1, CCDC39, KCNK17, CHORDC1, MIER2, BUB1, SUPT16H, MICAL1, VPS4A, FNBP1, POGLUT3, NOB1, RUFY4, EEF1B2, SLC30A7, CDC14A, LAIR1, TCP10L3,
ANKRD11, SPACA5B, STK10, MRGPRX2, NPR2, BLM, ACD, KCNAB2, LPA, UBLCP1, OR51J1, NSUN6, CPSF4, LIMS3, EIF2B3, CCN2, TMEM86B, NMNAT2, CCL4, OR51I1, RAD52, MTX2, NOL6, HEXD, YOD1,
RNF123, BCAT1, DGKK, ADRB2, SIRT6, TXK, OR2Y1, NUAK1, NUP85, DBF4B, SLC71A1, STK40, ELMOD1, DCP1A, SLC39A13, PRAMEF12, POLG, DNAH11, MCM3, ZBTB48, ALG1, SLC41A3, SNX6, PPHLN1, KIR3DL2,
WDR47, SSB, TSPY1, TCF19, STARD8, DIS3L2, SLC25A30, TEX28P1, OR2M5, ABHD10, MEF2C, ANTXR2, OR2T33, PARG, F2RL2, HBE1, MAEL, CARD11, ADAMTSL1, KLHL4, NEK10, CYP11A1, FCRL6, GNG5, CLCC1,
ERCC3, FAM133B, PTN, FMO2, NOC3L, SEC14L4, HSF2, CIAO2B, OR52N2, SPIN2A, CEBPZ, MYH16, MAGEB16, ANKRD13C, ZC3H8, ELK3, GFPT2, TRIM50, OR51B4, KLHL23, LILRA6, CYP20A1, SLC25A26, SLC16A3, NCAPG,
TTC27, FOXD4L1, ZZZ3, SLC7A14, PPP1R8, SMARCAD1, TARDBP, WFDC10B, MBNL1, CD274, CYB5B, SPAG8, DOT1L, RPL36AL, RARS1, OR6S1, GRSF1, PIK3AP1, CDC25A, DSPP, FMNL1, ZNF284, PMPCB, USP15, GKN2,
ODF2L, IGLV11-55, SDC4P, CFHR1, DHX15, MPP3, PWP1, CWF19L1, DFFA, KIF7, SLC26A4, CRYZ, PRMT3, POLR3GL, CGRRF1, SYNCRIP, PSRC1, NOL7, SH3RF1, ROBO3, TRIM41, PLA2G12B, OR2A14, IGLV5-37, DGCR8,
MAGEA3, TYR, DVL1, BEST3, RNF151, ROR1, PDGFC, INPP1, TRMT5, SLC25A15, CTXN3, ARMC6, RBM15, FBXL15, IFNA21, RAMAC, DRC4, BOLA3, ALG14, NUDT17, CDCA7L, RNPC3, WDR48, TPM3, STRC,
USP45, CSTF2, TTC4, MON1A, PRH1, EED, TRAF1, TRAPPC6B, PTPRJ, ORMDL1, TTF2, PTBP2, CPNE8, IGFBP4, GOLGA8A, CD55, RABGEF1, BTLA, LHFPL4, EIPR1, ELOA, TAP2, ATF4, CCR4, SEPTIN7,
TNN, CGB1, TPSAB1, NACAD, GBP3, NUS1, CAMK4, TNNT2, CLDN15, RBMS3, MIGA1, ABCA8, ITLN1, SMTN, DRGX, OXSR1, TTC5, NOAZFP, TYMS, POLR2F, ADPGK, PUS1, ZNF804A, XKR9, IFNA10,
OR2T35, TTC31, PPID, SMYD5, KRTAP9-8, GOT1L1, PA2G4, TNNC2, CPXCR1, WARS2, COMMD4, GCG, FXR2, SELPLG, SFI1, RIOK2, SRBD1, WTIP, DDO, DHX9, FAM27C, PTPN12, DNM3, AP4B1, BANK1,
PDE4A, KTI12, TEAD1, CCHCR1, SOCS3, SAFB2, GCN1, ARHGAP23, B4GALT6, ZNF653, BDH2, OR10G3, RASGRP3, KRTAP5-7, CCDC71, SYPL2, CALML6, CFL2, BMP4, AMPD2, DSCR9, SEMA3A, EZH2, LTB4R, RBMY1D,
KLHL18, SMU1, ANKRD20A2P, ATP5PB, CDC42EP3, RRM2, DMRTC1, SNRPD1, AK2, NUP43, STEAP1, PCNP, DNAJA2, CYP2G1P, CORO1C, TXNL4B, RNF25, KHDRBS3, KRT31, FER1L5, PLGLB1, BTAF1, KRR1, RBM24, TAF1C,
WDR38, PRIM1, H2AZ1, ELOVL7, OR2T2, COX18, PPP1R12C, THOP1, DOCK4, SH2D5, CCT6A, LYL1, ADAT2, SAV1, P2RY8, ZBTB47, SRFBP1, POM121L2, CNOT9, MTCH2, IQCJ, IL11, BTBD10, OR5J2, ARL5A,
SLC41A1, POLE3, RFC5, TTLL9, FCHO1, MSRB3, CD58, PHTF2, CDC27, ITGAD, ADGRF3, LDB2, PANK2, ADAT3, RUFY2, CAMK1, NES, PIGK, PPIE, HYLS1, RAN, POLR1E, GMEB1, WDR73, NEIL2,
MBIP, LILRA1, WDR74, EEIG2, PSMC2, DDX46, DDX41, PRKAR2A, RUVBL2, ENTR1, LRRC61, TRPV2, NANP, OR6C74, ZNF655, HNRNPC, ETF1, AQP12A, MTX3, LY6G5B, CLPX, ADGRD1, KCNIP4, FRMD6, NSMCE4A,
LUC7L, KARS1, ANKRD24, AQP7P2, RRP12, MC4R, ACAD8, HPR, ANKRD42, KRTAP10-4, TIMM44, AP1S2, TMEM14B, FOSL1, VSIG8, WFDC10A, SPTB, MRPL42, S100A13, MGAT2, LRRC30, CDY1, AIFM2, SFPQ, UTP15,
UNC13D, NXF1, KRTAP5-10, RNASEH2C, GALP, HTR3C, TXNDC8, IGLV4-69, GMPR2, UTP3, UTP18, CSH1, PAPOLG, ZNF195, GNAI3, GEMIN6, TBC1D12, CTNNAL1, TNIP2, HASPIN, CDCA4, ATRIP, AMBN, FBXL13, PFAS,
RBMY1A1, CCDC73, QTRT2, SPRY4, KLF15, TRPC3, NEK4, YTHDC1, POLM, GNG10, MELK, SCML1, PRTFDC1, UCN, FAM107B, MAT2A, SLC25A3, SNU13, GBP1, TM4SF19, QPCT, FBXO33, RBMY2BP, KRTAP4-5, TMEM145,
SSR3, CASP8, CAMK2A, OR10G9, NBPF15, STX2, ARHGAP45, FRMPD4, OR5H15, SLC43A1, TTC12, MXRA7, FOXN2, TSPY2, ZIC2, KRTAP19-5, NBPF7P, PIGY, CLDN12, OGFOD1, LIF, VCX2, RFK, ZNF286A, MAPK14,
SEMA3D, KLHL2, ERCC2, GAB4, IGHG1, CLTA, MSGN1, RFPL3, GMNN, RPAIN, LMO3, CNGA3, IFNA17, GBP7, COL27A1, IL33, OTUD3, OR1G1, EIF4E, CDY1B, OR2T4, PAICS, CGB2, CDH11, ITGBL1,
SNTG2, SH3BGRL3, CYP24A1, CPNE5, STK32A, EXOSC10, NUDT21, DOHH, MAGEA2, PRPSAP2, CRLS1, MED4, AQP12B, NEGR1, EID2B, DPPA3, HMGA1, AADACL3, ZNF621, PGGHG, DERL2, ARID3B, NIN, TIMM23, CEP170,
ATM, PPRC1, EPHA2, EBF2, TBCA, UNC13C, HSDL2, LILRA3, EFTUD2, PPP2CA, PCDH12, SFXN3, PHACTR2, MMP3, CYLD, IGLV2-18, ZNRF3, PIN4, ACADM, RBX1, FAM87B, ATG16L2, CCDC86, ATAD1, CKS1B,
PTPDC1, IMPA1, DEFB123, LCAT, EIF3D, GTF2A1, AGBL3, GEMIN5, SIRAL1, LCE1C, CSN3, GALNT5, UBE2N, FDX1, CCT8L2, ANKRD44, IMPDH2, SEPTIN10, PMCHL1, ILKAP, AADAT, SLC2A3, CDC23, TOE1, PYGO1,
MYH6, PPAT, CSTF3, GOLIM4, DUT, ARMC8, MCM5, OLA1, OR11H1, BFSP1, C1QBP, CHMP5, BCAS2, JMJD1C, GRIP2, FGF10, L2HGDH, IBSP, WDR54, ZNF445, LRIG2, ERO1A, RWDD3, CNIH3, H1-4,
IGKV1D-42, MYH2, PARP4, THYN1, BAX, FUBP3, BIN2, RPL7L1, SNAPC5, TGOLN2, GLIS1, PRKN, CILK1, SIGLEC6, CAPZA1, GNG11, KRTAP1-3, CCT2, RLN3, ANKAR, RASA2, MYL3, GLOD4, MOBP, ATG4C,
NEDD4, EEF1E1, LIX1L, KLHL14, CFAP74, PIP5K1A, EIF1AY, ODF4, TAC4, ETV2, RBM20, PGM5, MAGI1, ZCWPW2, LIPM, MAGEA6, VPS25, ANGPTL2, GLTP, RAI14, BCAP29, DDX10, RRP15, ENO3, ADGRG6,
DNM1L, POU3F2, LTV1, TRGV11, SFXN1, LETM2, NUDCD1, P2RX5, CIP2A, TEX13A, FRMD5, OR2T27, WASF1, ZBTB37, ARMC10, EFL1, TCERG1, BRD8, UACA, CYP26C1, ZNF76, VDAC1, ASGR1, TRIM49, RTN4IP1,
FMNL3, COPS4, CENPN, PRPF39, GPRASP1, HMCN2, RPA1, CDCA3, CCDC137, SMC6, KNCN, LY96, STYXL1, MSH2, CAP1, PRDM5, PIGL, OC90, NLRC3, NEDD8, E2F6, MTCH1, ACP1, BRAP, KCNQ3,
THOC5, PLAG1, IGLC2, PUM3, DYNC1I1, NECTIN3, COL24A1, FBXW11, TRIP6, DUX4, ACTR3B, PPP4R2, TMEM128, IL9R, USP33, RBMY1J, DGUOK, PLAU, PGA5, RHBDL1, FOXH1, H2BW2, TBL1Y, GAS2L1, DNAH12,
HBB, RNF138, C1QTNF2, GTPBP3, RBM34, LCE2C, NAP1L5, RFPL3S, SLC35F4, IGKV2-24, GPR101, TMEM132C, CMTM3, RBM33, OR10R3P, PDGFRB, RASGRP2, SAMD13, ACOT9, OBP2A, KCNK7, RCN2, FER1L6, LCN10, MSH6,
HHIP, ADGRE1, MS4A13, NKX2-6, PIGB, FBXO38, LILRA4, SIGLEC5, TRPC2, SLC9A5, ULK4, MRC1, SYNJ2, ODC1, LRRC8A, SYDE2, OR10J3, MSRA, TOMM34, RBMX, MYH3, ANP32E, NFKB1, RAD18, MORF4,
FKRP, ANKRD20A4P, DHX38, NOC2L, XRCC2, FCN1, VSIG1, IQSEC3, SNX25, RAD51, SSRP1, XTBD1, VKORC1L1, TWSG1, RGS9, REEP2, TMEM82, LILRB2, NDUFA12, CLDN6, CERKL, MUTYH, LSM3, RIMS1, HEYL,
AQP9, OPN4, CACNB4, SERTAD2, EXO1, RIC8A, ERFE, PRB3, PDCD11, OR4E2, OR6C65, UIMC1, REXO1, CYB5R4, MRM1, COPS3, GPATCH8, PNPT1, ADAT1, MT1E, OR5H14, MTA2, HNRNPR, SLC8A2, MLH1,
PLA2G1B, PLEKHA3, SMURF1, CR1, HNRNPU, AGRP, FHAD1, RILP, PXDNL, NSD2, F3, ZNF35, DNAJC18, MT4, OCM, CLDND2, PSMC3, ARSJ, FOSB, AMDHD1, EBNA1BP2, PRCD, IFNK, SARS1, NPHS1,
SERBP1, LEFTY1, NKRF, RHOBTB3, KLC2, MOCS2, FBXO5, DCK, ZNF521, MAGOH, HTR2A, DTL, PRMT1, KRTAP5-9, RBL1, TPTE2, MS4A1, NOBOX, TEX14, ADGRB3, ZNF622, TROAP, VCX, TIGD7, HNRNPL,
EID2, MED31, CYLC1, WNT8A, OR51D1, SUZ12, DCBLD1, XRCC4, ASNSD1, IMMT, TNFRSF12A, OAF, VPS50, MRM3, KIAA1614, REG3G, PSME3, ABRA, MRGPRE, PPM1F, TOPORS, GPHRB, INTS7, HEG1, DBR1,
PRKCA, LSP1, SOBP, NOSIP, POPDC3, LMNB2, SLC35F2, CENPL, CAMLG, WDR6, NDOR1, SNX17, DGKG, LRCH1, CYP4A11, ADAM19, ZNF648, POLR2C, ADAMTSL2, NUTF2, TTLL11, AQP7, FAM3C, ROCK2, DDX55,
BCS1L, OR52I1, OR2T6, DUSP14, GNL2, DEFB107A, NCOA5, DNAH1, UBE2E3, IL7R, CDKN3, CYP4V2, TLR4, DAZAP1, NLGN1, GLRB, PRPF40A, ST3GAL2, OXCT2, TEX28, MPDU1, IGLV1-47, SMYD3, ULBP2, MMP1,
SEMA7A, GLI2, THOC1, GCNT7, CFH, PIMREG, CMA1, AMOTL2, H2BC11, PUM2, NKX6-3, LYPLA2, ACTR2, AMIGO2, CCT4, SYT15, PGBD1, HTR3D, TIMM13, HSPA4, GTF2H1, TNS2, PAFAH1B1, MYH7B, ARHGAP22,
PDLIM5, NRL, ARL16, HEATR3, SLC25A4, OR6C4, VPS53, CTNNB1, VN1R4, PDLIM7, PSMA1, HSPBAP1, DNMT1, ST6GALNAC3, MATN3, E2F8, IGLV3-1, MADD, SCNN1D, ABR, SPATA21, TNFRSF9, THOC7, LCE3E, AOX1,
TBX15, POMZP3, AFG1L, NFATC2, TOP3A, NCAPH, OGFRL1, ENO1, NR2F1, IGLV1-50, LPIN2, FER, NRG2, HIGD1A, AGMAT, POLR3C, CDC6, PIP4K2A, NFXL1, IFNA8, NANOS2, LOH12CR2, PROS1, ZBTB40, CCT5,
DMAC2L, FILIP1L, SURF2, MCM8, TMPO, ABHD5, LCE2A, IL3RA, NMS, NFYC, ZNF215, RBM8A, GNA11, ZNF705A, PDCD2L, PRKCE, SRP72, OR2T10, ATIC, RYR3, ZC3H12D, LATS2, GLRX, MT1M, CACYBP,
SGTB, PPFIA4, SULT1C3, EIF4E2, CROCC, DMTF1, REG1A, CRIM1, PPP1R1C, RPS27L, FASTKD2, PNMA2, THAP3, NGDN, STRAP, NASP, MKRN2, MYBBP1A, TAS2R50, RHD, CSAG2, SBNO1, TBXAS1, USP6, DDX54,
TDRD6, MPL, ACSM2A, NT5DC3, STAP1, PTGES2, SVOP, EIF2B1, FOXP2, IFITM2, EREG, ABCF2, NFE2L3, RAC2, HSF4, PMCHL2, OR4F3, OR11K1P, OR4K5, SPIRE1, E2F3, TAF6, VCY, RFPL1, FREM3,
CBY1, TIMM8A, KRTAP5-5, CD80, RNF4, PRMT6, MAFF, HUS1B, ZNF670, OR2C3, EXTL3, NPFF, SPRR2D, POP5, STING1, LRRTM4, HSPA14, UNC45B, DCLK3, PGA3, EDC3, BYSL, TRIM33, MRPS25, HIF1AN,
GBA1, CTH, TTC24, POLR2B, FCHO2, SIRT1, CMAS, PNN, CFAP65, FREM1, AP4S1, DPYD, KEAP1, CYP3A43, CLCNKB, CCNB1IP1, DAB1, NPM1, CDCP2, PPP2CB, KIAA1958, SLC4A2, CYP2A6, EXOSC3, AP4E1,
OTOG, UBIAD1, CFHR2, TRIOBP, KLK1, ADAD1, MRPL53, ARID3C, APTX, DHX34, TNPO1, NFKBIE, MCTS1, ONECUT3, SASS6, SLC22A13, TFPI2, TTC32, FMN2, TPI1, DRD5P2, DHX37, TUBA1C, MRPS17, ATXN3L,
QSOX2, GIT2, SLC1A7, KRTAP9-2, ACTR3, SRA1, UBE3C, RAPGEF6, CA5A, NRBF2, ARHGAP9, RPS3A, ARRDC5, CNGA4, P2RY11, DMWD, PRELID1, SEMA3E, TLR3, CYP2A7, PRSS1, TSLIG3B, PRPF38A, SDHAF3, PPP2R1B,
ADGRL2, FADS1, PON3, BUD13, GRIN3B, SLC4A1AP, GUF1, NKX2-5, KIAA1191, ARPC5L, NRAS, CFHR4, SHQ1, MGAT5B, SMAD3, BZW1, CYP1A1, CENPT, ACSM2B, POLD1, OR52H1, B3GALT1, SYF2, SNAP91, LCN1,
BIRC2, KSR1, MAN2A1, PDE9A, OR9A4, TRDMT1, ADAM22, GSDME, OR5H1, PPP1R3E, H2BW1, TCEAL6, GPR85, TACC1, BMP10, TBC1D10C, PGM2, ZMYM6, PLEKHB2, SUPV3L1, STX18, GTF2H2, GLT8D1, VCX3A, COL22A1,
RNGTT, TTTY9A, YY2, ZFR, TMED9, FSIP2, SPRED1, IL12B, TMEM18, PSMB6, MYCBPAP, RELN, TERF2IP, UBTD2, ECPAS, URB1, ST3GAL3, IFIT5, SRRM1, CLEC10A, CPO, GTF2F1, SULT6B1, SLC7A11, EMP3,
LRIT2, OR7E85P, CHRDL2, TMEM81, BNIP1, MRPL32, NUP54, GPR4, ACTR1A, SLC35B4, STYX, DDX21, CST2, TYROBP, MED17, PSMD9, ZNF225, CCDC93, SNX24, MYH9, SLC22A1, PLCH2, EDIL3, HVCN1, CUEDC2,
MAFG, NEU4, GLCE, ZNF207, ZNF212, QDPR, ZNF699, NCAPG2, RPS23, PKP4, EIF5A, WDFY3, GPD2, XRCC6, WDR64, MTMR8, FYRD1, GPRASP3, HMGN4, RSPH14, PRAMEF8, TTC13, LCE2D, MBD3, ABT1,
KRI1, TMEM74, PVR, MEF2B, PHLDA1, CLCA1, DRD3, LDHB, KLHL8, SLC6A6, PDCD6IP, MTMR1, TPRKB, TUBG1, SLU7, IQCB1, ATG2A, CIBAR1, CEACAM3, PLK4, POLR3H, PNO1, CSN2, RAB28, DHRS7C,
NUP50, EVI2B, MS4A3, CNBP, ESF1, HSP90AB2P, LGR5, GPR148, ELOVL6, KCTD19, REEP3, CFHR3, EDC4, FMO1, TFPI, HSF5, UGCG, VCX3B, PDE8A, BCHE, RNF111, MLX, NCF1C, PRSS2, UTP11,
RAB9B, BRIP1, CUTC, ARHGAP29, SORD, TGFB1I1, SLC18A1, CLEC4GP1, AKAP11, CSRP2, PRPF4, HACE1, TSPAN11, NRXN1, KIF14, FAT4, HNRNPA1, PPIL3, METTL2B, TMSB4X, MANEA, ARPC5, OSBPL10, SERPINF1, DEF8,
TMEM89, TPR, KRT71, TPD52L3, RPL37, CEP78, OR10G7, NSUN2, ARMCX6, PRND, NPY2R, CCNJL, MYEOV, DIAPH3, PRAMEF7, SEC61G, SPRN, KRTAP13-3, SIGLEC9, CD79B, PRELID2, MIA2, BRD7, PARP1, KLF17
